Organism: Aspergillus nidulans FGSC A4
Source: Gene Ontology annotations
Aspect: cellular component
Evidence codes: IBA biological aspect of ancestor; IEA electronic annotation

Genes annotated directly (2):
- ANIA_02317 (cofilin): located in, IEA
- los1: is active in, IBA

GO term: nuclear matrix
A dynamic, proteinaceous framework within the nucleus of eukaryotic cells, composed of proteins and RNA, that provides structural support for chromatin organization, gene regulation, and nuclear processes.
Identifier: GO:0016363
Synonyms: nucleoskeleton
Parent terms: is a cellular anatomical structure; part of nuclear lumen
